NAC6 binding targets
Arabidopsis thaliana, Plant Cistrome DAP-seq (O'Malley et al. 2016)

Family: NAC
Product: NAC domain containing protein 6
GEO sample: GSM1925585
Assay: DAP-seq on native, methylated leaf genomic DNA
Peaks: 9869
Target rule: peak summit from 1,000 bp upstream to 200 bp downstream of the gene start

Genes with a peak near their start (3040):
AT1G14270, NAC017, AT4G33170, AT1G27260, AT1G26430, AT2G32600, AT3G11415, CXXS1, AT3G58250, AT4G21630, AT2G19700, AT5G11660, AT1G61270, AT2G34240, HB53, AT4G09120, AT1G62630, AT1G51890, BPC6, AT1G78940, VEL1, GME, AT3G57250, AT5G60060, AT3G45540,
AT2G35480, OASA2, AT3G28321, DJ1A, AT1G71000, GSTU24, AT3G13335, MMH-1, AT1G50890, COBL11, AT2G17740, DOR, ZCF37, AOX1C, AT2G24545, AT4G36580, RPN1B, HDG7, AT1G16000, CYP94D1, PA200, AT3G43750, AT5G60070, AT5G52480, C2,
NDB3, AT1G27270, AT3G58230, OFP17, BZIP60, IRX15-L, AT2G39960, AT2G44400, scpl28, SRF4, AT1G67600, AT1G10610, BASL, ATLIG4, ILR1, AT3G45310, AT5G38570, AT1G18735, AT4G39530, AT3G17265, AT5G35695, AT5G55060, AT2G18190, AT2G29840, AT2G42485,
PRA8, MAP65-2, AT3G14780, AT1G27690, HDA2, AT5G41761, KAT1, AT5G03450, PRMT6, AT2G11778, FLA6, AT3G02280, GNA1, AT3G06220, AT1G61610, AT4G32060, AT4G29710, AT3G13680, ABCA3, AT1G35890, FLA12, EMB2271, AT2G18670, AT4G10507, AT2G15640,
CYP96A3, AT5G43240, AT2G43261, CYP96A15, CPK26, AT4G29560, AT3G20220, AT3G10585, AT1G53790, AT1G23040, CDKC;1, AT5G28190, AT2G45406, AT5G03930, WOX10, AT5G38905, AT3G29034, AT1G54230, AT1G80380, AT5G13210, RPN5B, AT4G37710, BUB3.2, AT1G07615, AT1G20170,
AT3G15960, AT5G20660, AT3G44760, AT5G25420, CAT9, XTH21, AT1G18960, AT2G41780, AT1G01453, AT1G44130, AT1G11800, SNI1, AT1G29700, AT5G58450, MKK8, AT1G14060, AT5G18030, AT1G23530, PAE1, AT5G54010, AT3G11350, U6-29, CNGC7, AT4G17780, BAM5,
GSO2, AT2G05185, EDA30, AT3G54520, AT1G74060, AT3G63006, AT1G21340, AT5G11990, CYP82G1, AT1G75720, AT2G32470, GATB, AT1G64320, WAK5, AAE15, AT1G34420, AT3G26050, PHB5, AT3G23680, AT3G62270, AT3G25597, AT2G21760, AT5G03590, CSD3, AT1G24420,
LTL1, AT3G46070, EXO70G2, CUL1, AT2G41473, CYCD4;2, TUA5, AT1G03660, FUT11, AT3G09540, CHLM, EMB1030, AT2G29220, GC4, NAC083, AT5G46530, LSF1, DMP7, AT2G29065, AT5G10210, CYP86C4, SK10, SOT12, AT1G05370, AT5G62970,
AT1G43610, AT4G04090, AT4G01610, AT5G27920, AT3G45730, BRXL1, RPB5E, AT1G02330, UBQ12, AT3G01190, AT1G31950, AT1G32930, AT4G12190, AT3G05350, ABR1, SAUR28, AT5G56690, GRF8, AT3G29340, AT3G21400, AT5G19810, AT1G03640, AT4G11750, AT1G16770, AT3G19610,
AT1G21500, EMB2423, AT5G51590, AT1G78265, AT4G18100, RKD2, AT2G41150, CLE9, LCR76, WRKY20, AT1G19690, ABCA7, AT4G05270, AT1G34490, AT4G34730, AL3, FMO GS-OX4, AT5G17970, AT4G01535, PHE1, EXPB2, NUDT11, AT4G04980, CYSA, PHB4,
AT2G43890, PLAT1, AT2G21640, AT3G24580, AT1G67238, AT3G63003, AT3G04330, AT1G75190, AT3G49051, AT3G60080, MYB31, PBB2, TIL, PBA1, AT3G58890, AT5G57345, LOG3, AT5G24840, AGL89, HA8, AT1G79210, AT3G09250, AT3G59170, AT4G27570, AT2G23110,
AT2G07290, AT5G53680, AT1G55840, AT4G39952, AT1G18490, AT1G59950, AT1G33925, AT3G22620, AT3G54130, MOL1, CSLG1, AT1G24062, AT3G20510, AT1G01400, AT5G48510, AT1G02575, AT1G05330, AT1G33500, DIN9, AO1, AT1G74875, UF3GT, AT5G59450, SNC1, AT1G51650,
AT4G02230, NHL25, AT1G76892, AT1G24267, AT2G15345, TES, AT4G10480, AT3G57680, HO4, AT3G46260, SMP1, AT1G07860, AT5G18910, AT5G38396, AT5G55660, AT5G13340, AT4G08740, AT4G38825, AT1G50580, PDF1.2c, AT4G31070, AT5G17190, AT1G78520, AT1G72800, AT5G55270,
AT2G42980, AAP3, NAP1;4, AT1G24095, AT5G18090, AT2G37660, RRC1, AT1G80320, AT2G34224, TOP1BETA, AT2G39782, CZF1, AT4G26385, MEE9, AT3G47080, CYP86C1, AT1G61170, AT3G44780, EXPA10, LOS2, AT5G06755, PHB7, AT5G55350, PUP6, AT2G28440,
EXO70D1, ATOZI1, AT3G20850, SK13, AGL56, APRR8, SUC9, TPPH, AT3G21680, AT3G10350, AT1G32470, GPX2, PLC9, AT2G19893, EP1, NRAMP6, PREP1, AT3G48344, AT5G25340, CRF6, AT3G58340, AT2G05060, WIH3, AT5G40070, AT4G26288,
AT2G29300, MEE69, TPK4, XTH3, emb1381, AT2G26850, AT3G01324, SAUR20, ABCA11, AT1G04380, AT3G56760, RIC5, AT3G60090, AT1G26680, AT1G19410, AT4G01810, AT5G54820, PLSP1, CXIP1, ABCC7, AT1G29380, AT4G11700, AT4G33070, FLS2, AT4G23360,
AT3G47540, PPC3, MO1, QUA1, GSTF4, AT4G30910, AT2G38150, AT3G58877, AT2G23060, PAE2, HSF4, AT2G30942, AT3G18957, XTH32, HSP70T-2, AT3G03845, ERD14, SAUR27, UKL5, AT2G23390, AT4G21215, AT3G19310, bZIP, AT5G37320, AT4G25290,
AT1G30350, AT1G61880, AT3G04360, AT1G51120, AT5G20440, AT5G16453, AT3G07640, AT4G08640, AT5G40690, AT1G17430, STP11, AT2G39650, AT3G52330, AT2G24390, AT3G48220, HCC2, AT3G45965, AT3G26130, AT5G15000, NDB4, AGL103, AT4G16180, KUP7, AT4G12065, AT4G28150,
AT2G03565, ATL63, QWRF4, AT2G29020, AT1G34480, AT1G24210, AT2G43250, SYP112, AT2G07000, NAC010, VAT1, AT5G61510, AT3G18430, PAI2, AT5G50115, MPPalpha, AT5G40490, HMGB1, GLYI8, AT3G26140, AT4G26390, ABCC10, OFP1, RAS1, AT1G06030,
AT1G73580, AT1G60505, AT1G07750, AT4G38560, BIM3, SAY1, LAC5, AT4G28815, CPL5, GLR3.4, AT2G46190, AT3G45760, AT2G17650, AT3G47610, MC8, AT2G41330, IPT2, AT1G08340, BCA5, AT4G02425, XTH13, AT1G79910, AT3G61035, AT3G25577, AT3G58270,
AT3G25090, AT1G05510, NF-YB8, AT5G28931, AT1G15860, AT5G44300, AT5G56790, AT5G56890, PRA1.B4, AT3G14855, BOR5, AT5G08250, AT1G73710, FUM2, ATOEP16-4, AT5G55780, AT3G12950, AT4G27050, CYP88A3, RUXF, AT3G21960, AT5G13500, AT1G29210, AT4G22580, AT4G24170,
AT2G40815, AT3G60050, AT4G12380, AT5G46090, AOX1A, AT2G10340, IRE, AT5G11412, NRT1.7, iqd2, UGT76C1, AT5G24010, AT1G33050, FLS5, AT1G71410, SK5, AT1G05240, bZIP52, CSLB02, CNGC11, RLK1, AT3G15770, AT5G03490, AT3G18670, AT3G45220,
AT3G13845, ALMT1, AT5G18015, NAC094, DAZ2, HCD1, XGD1, AT4G22940, AT4G12940, AT2G32500, SUC6, CA2, NFU4, AT1G30680, AT1G53660, PAA2, AT2G46995, PP2-A2, AT3G25960, hemf2, AT5G64500, BSK9, CPK16, ERF73, AT2G02970,
CLE12, AT5G35690, AT1G11930, AT5G38850, AT3G53810, CYP71B38, AT3G21338, NAC095, cPT5, AT1G64020, PMR5, AT3G05810, AATP1, KPL, AT1G16860, AT4G36470, NAC073, AT3G52510, AT2G17670, AT5G16090, HDG4, Tic20-IV, AT3G20978, AT5G63690, AT1G67856,
AT1G33811, PI4K GAMMA 1, AT1G58245, AT3G51915, HEMA2, AT1G63360, PUP1, ATRER1C1, AT4G11670, AT5G61100, AT3G19508, PARVUS, JRG21, AT3G50610, AT1G80230, ACYB-2, AT1G13200, AT5G45350, AT3G45670, BCS1, AT2G38790, PRK5, AT4G31330, ACS11, AT1G67020,
AT1G76370, AT1G31550, AT1G61475, AT1G52315, AT5G49780, DEG3, AT3G52260, NAC057, AT1G33840, AT5G65533, AT5G61050, AT5G14610, AT1G52550, FBA8, AT1G20760, AT5G18920, IAA33, AT2G44320, CYP89A3, AT1G13160, AT3G23390, AT3G23060, AT1G48220, AT5G23160, AT1G18980,
XTH19, AT2G38823, DRT111, NF-YC5, SCRL6, AT1G04340, AT2G01560, AT3G23420, RABA1d, AT2G44175, MIR859, AT3G15860, AGC2-1, YSL2, AT1G26320, AT3G60328, AT2G35605, CYP96A1, AT3G19330, G18F, ABCB4, AT5G38250, CLL1, ABCG28, MUB1,
AT4G03620, AT4G18450, ACT9, AT1G06650, AT4G28430, PSAH2, AT4G13190, UBC33, AGO7, AT3G59620, AT4G05310, AT4G05430, ATL43, FAP3, AT5G59070, ABCG20, SK7, AT1G58122, AT5G35640, AT1G62225, AT1G64920, AT5G51110, RHS6, PBB1, AT5G14980,
AT2G01023, AT2G25565, AT3G57460, AT4G27290, AT3G29300, AT1G53550, RALFL19, AT1G77570, AT1G30755, AT2G17710, AT2G05420, ARO3, AT1G15450, DGS1, AT4G08730, AT5G43450, AT3G01430, AT1G57565, AT3G52830, GDPD3, AT1G29370, AT1G72460, AT3G14470, AT5G11840, AT5G42490,
AT2G29820, AT1G15920, AT4G40000, MAP2B, ARI15, AT5G53230, AT1G17620, AT4G19770, AT1G66810, AT5G65980, AT4G18090, AT1G49832, GA2OX8, AT2G19210, AT3G10320, WVD2, AT4G31010, AT3G15040, ABCB3, DYT1, AT4G10680, DDI1, AT1G09370, ATL6, CP12-2,
SCRL23, GR-RBP5, PP2C5, AT1G33290, bZIP42, LAS, AT1G74220, AT5G20060, AT4G18900, ATAF2, PLDALPHA2, UGT73D1, Nek7, AT2G15325, GC2, ASAT1, NACA5, AT1G78820, ABCC15, VIM3, PTAC16, AT1G64510, AT2G15695, RALFL32, AT1G16430,
SLAH2, ABCG2, ARI9, AT5G59540, AT5G64450, AT2G03250, NAC024, AT2G21220, AT5G38390, ABCE3, AT5G24879, PBD1, GH9B15, AT4G36010, AT3G19320, AT1G73340, CPT, AT5G17910, OPT5, AT4G29548, AT1G10090, PTAC3, AT4G40085, NRPB2, AT3G53320,
AT5G52420, AT5G15110, DET2, AT5G65535, AT1G72760, AT3G51360, AT5G23490, CRK36, AT1G52780, AT3G13310, p24beta2, AT1G63550, AT2G29800, STH, AT3G47660, CRK7, AT4G22485, AT1G56400, AT1G55530, PSF2, AT2G40230, AT2G17150, AT5G29210, AT4G16930, UGT73C6,
AT5G56520, AT5G51530, AT2G41730, AT4G39345, AT1G48510, RPN8A, AT2G43930, MYB45, AT3G28580, CPK18, PDE247, AT5G52880, AT5G53490, AT4G31460, AT5G60520, GATA9, HS1, AT4G19820, AT5G57510, DGAT3, AT3G57970, SPL4, AT3G22600, PAP28, AT2G29930,
PLDALPHA3, ATL1F, SVL5, AT5G52780, AT5G57535, ELC-Like, AT5G42740, TPR12, AT5G53240, AT5G64780, AT5G67150, AT1G56150, AT1G49730, AT1G10790, AT1G07030, AT1G62820, SCP2, VAG2, NAC023, AT2G35215, ABCG26, AT5G02180, AT1G55040, AT3G19235, HB2,
AT3G05460, PPR336, AT3G57960, AT3G20966, AT3G05193, PUR7, AT2G35945, AT4G14530, HR2, AT4G24820, AT3G59455, RALFL20, PAP1, AT1G11030, AT1G29720, PIF7, RPT1A, AT3G09020, AT5G09280, AT5G50930, AT5G10130, AT1G10110, AT2G03610, AT5G55150, AT5G55056,
SmD3, AT5G57080, AT1G19485, AT3G17845, AT5G46105, AT2G33190, AT1G05615, AT1G64107, PUM23, BIP3, RLP20, MTPB1, AT1G53980, AT2G30505, SUN2, DAA1, AT2G12646, LOG5, AT3G59695, BZIP24, AT3G27865, AT2G02410, AT3G60070, AT5G60000, AT3G28190,
AT4G20095, AT1G62935, SAUR15, AT1G72790, AT2G32730, AT5G17580, AT4G36988, AT3G55190, ATSUV3, CLE40, AT1G62170, CNGC15, AT4G19620, AT4G05240, AT1G67470, AT1G10810, NAC052, AT5G09770, AT3G24570, AT5G54370, AT1G66820, AT2G03460, CYP86C3, AT1G04990, BLH5,
AT1G44830, AT4G28330, AT5G16930, AT3G57950, MEE34, AT2G04900, AT3G52460, AAC3, AT2G23834, PAF2, AT1G66940, AT2G41910, MIF3, AT3G28570, AT1G11572, AT2G46308, AT3G09960, TPR13, AT3G59250, AT5G42010, URH2, TPX2, DML1, AT4G05540, GCL2,
AT1G21780, AT4G00780, AT5G55070, AT1G72860, LON4, PHT1;5, ATG2, AT3G43170, AT5G04000, AT5G45430, AT1G63310, GGPS6, AT4G30640, AT5G38610, HCF173, AT4G34170, AT1G53620, AT4G21065, AT5G53700, AT1G77600, AT1G31370, AT1G23840, AT5G37420, CTL2, SK42,
AT2G31560, AT2G27505, AT5G52490, AT3G53400, AT4G07932, ACOS5, AT2G18860, AT3G46600, AT1G07190, AT1G28700, AT2G38380, AT1G15180, AT1G28610, AT3G26990, AT5G58412, AT3G22415, AT5G50230, AT4G13680, AT4G30030, RD21A, AT1G62150, AT5G54100, AT5G46060, AT5G13350, AT5G18160,
UBP14, AT5G56350, AT1G61710, EDA36, AT1G28590, AT1G55460, AT1G11920, AT5G41120, ARI16, TET13, AT5G08391, WRKY25, AT3G23350, AT5G03810, AT3G44400, AT3G46050, AT5G02000, AT1G09880, AT5G06970, TK1a, LCB1, AT5G33421, AT5G60700, SP1L2, AT3G51190,
DEL2, AT4G22380, AT3G52345, AT1G20680, CYP706A7, AT5G44990, ATSERAT3;1, PHOT1, AT1G20670, AT5G67385, AT1G21925, BIN4, AT2G43240, AT1G11620, PKS2, AT5G17350, AT4G13500, AT3G43580, AGL101, BAT5, PIRL6, AT5G53800, AT2G20760, DOX1, FAR7,
AT1G79390, AT5G61280, CYP86C2, PPa3, AT3G63290, AT4G05380, AT1G65150, NUDT24, AT5G14495, EBS3, AT5G39000, AT5G60750, AT5G03668, AT3G08600, AT3G18880, AT1G20800, AT1G57720, PFS2, VDD, RTM3, ERCC1, AT2G32880, UBP6, AT5G14011, RIC2,
AT5G17130, AT3G14170, CRR4, AT1G18470, AT1G49830, AT1G21990, AT3G56410, LCBK1, PAD2, AT1G24250, AT4G38070, A7, AT4G08485, AT3G48020, ABCB17, AT2G41770, CYP89A6, AT1G22660, XCP2, AT3G01322, AT1G33890, AT1G30910, TBL19, YLMG1-2, DREB19,
PYM, AT5G58610, AT4G20210, AT1G13640, AT1G47885, AT4G03370, SUVR1, BCAT-1, AT5G11820, AT5G17830, MYB119, KINESIN-13A, UNE2, XT1, HOL2, NAC088, AT3G45500, LHCB3, IAA29, CB5-C, RLP55, AT4G35360, UGT71C4, NAT7, AT1G33010,
AT5G09560, MYB16, RBOHB, AT3G21130, DWA2, AT2G31850, AT3G47180, AT3G18640, EM1, AT3G53402, AT2G18720, AT2G26440, AT3G31068, RHS14, RLP30, AT1G27480, LHT7, AT2G02890, AT3G13061, RPD1, AT5G46780, XIP1, AT5G44065, AT5G61110, AT4G30040,
AT4G10010, GFAT, AT2G18193, AT4G11690, AT4G05370, ATPXG2, AT3G21120, AT5G14910, AT3G11405, PELPK2, AT5G53960, RRP41, AT3G18120, AT3G12420, AT1G70030, AT1G63340, AT4G21250, AT5G24430, PEX3, AT2G03430, AT1G17160, AT1G79480, UGE3, HGO, AT2G44070,
AT3G04600, AT1G69860, AT1G02570, AT3G53490, AT4G00467, AT5G16870, CYP96A8, UBC30, CLE26, AT2G19890, NDB2, AT4G29550, GATA23, AT5G42895, AT5G52330, AT4G35670, AT5G37220, AT1G49350, PDK1, AT5G65660, SAUR29, AT3G01202, AT3G16510, GTE3, AT1G54220,
RBL14, AT3G59480, ENODL20, AT5G46460, CYP96A11, AT4G16550, AT2G43480, mtACP2, AT4G33920, AT4G09770, MIR853, OEP16-3, AT1G53120, WHY1, AT2G32910, RBL5, AT1G43630, AT3G51320, RPL12-B, AT5G07090, AT1G24580, WRKY75, AT4G02870, AT5G15390, AT3G15351,
U1A, AT4G35655, AT2G31550, AT5G48680, AT1G58310, AT2G43730, AT2G24310, THH1, AT5G54630, CIPK18, AT1G61095, AT3G07070, AT1G20920, AT5G40300, AT5G24240, AT2G16450, AT3G11640, AT3G03460, AT4G16200, AT3G49340, AT4G38840, FH19, AT2G40710, AT2G44930, AT5G23840,
AT1G80470, AT5G56560, UCP2, GTE2, AT3G12860, AT2G19630, AT5G62300, AT1G48670, AT1G10340, AT3G07820, AT1G21470, AT3G18170, MIR416, AT1G10220, AT4G21010, FT1, AT3G48940, AT1G80810, AT4G13110, AT1G29580, AT3G62630, ARAC5, AT5G25102, NAP7, AT2G06908,
CNGC16, AT1G29465, AT5G57270, TMAC2, GAUT2, AT5G33399, AT2G20720, AT2G05330, AT3G04540, CRK27, AT1G06645, EMB3103, AT1G12855, AT3G03510, ALA2, AT3G18280, AT1G11240, AT4G38820, SK21, AT3G27835, AT3G13432, MES15, AT3G25570, RTM2, AT3G23255,
AT1G23810, AT1G34570, NBP35, DRH1, AT1G33475, LEA4-5, ST4C, AT3G25580, MRL7-L, GSTU14, AT1G07460, AT1G26730, AT3G22968, TPX1, PNP-A, AT4G28160, AT4G16720, AT2G19710, AT1G32250, ASHR2, AT2G20515, AT3G05625, TET3, AT3G25573, G3Pp2,
AT1G48970, AT1G20210, CYP71B9, AT3G45680, AT5G15853, AT1G24430, AT5G57820, AT1G65710, AT4G21240, PBC1, AT1G53635, RALF1, AT5G54450, Phox1, AT2G29850, AT5G09910, ATCSLA15, RCD1, MC5, AT5G60320, AT5G54062, DPB, EIL2, UBP11, AT1G66720,
AT1G19040, AT5G15570, AT2G41610, ICK1, LRX1, AT2G15420, AT4G25740, AT3G50400, AT4G21780, RABB1a, AT3G13062, AT2G34530, DAU1, AT1G26270, AT4G20220, FH3, AT4G09970, ATG8E, PMZ, AT4G20860, AT5G59845, AT1G01630, AT1G02650, ABAP1, AT1G05700,
SYP131, IDA, KCO1, AT1G24405, GUT15, CESA4, CYP706A3, DBR1, AT2G20360, AT4G31620, RAP2.4, AT1G51130, AT1G60080, AT1G70550, AT4G35589, AT1G30670, CKB4, EPR1, AT2G37800, LCR17, AT4G11590, AT5G07080, AT1G29020, DAL1, CRL,
PUM22, ERF2, AT5G43455, AT4G29030, AT3G09340, AT2G14500, AT5G01980, AT1G11684, AT2G33655, AT4G16920, AT2G29360, HSBP, TOM22-V, RR20, PUB15, RPT3, ATYKT62, SK6, SUS1, AT1G49405, ESP, AT5G11710, AT1G02540, AT4G36420, AT2G43700,
BLH3, AT3G59110, AT1G01180, AT1G78720, SAUR23, AT5G39910, AT3G05327, GLB3, AT1G77730, AT2G36540, AT1G48400, AT2G22201, AT3G26880, AT2G25510, AT1G55615, AT3G25572, AT3G01513, AT1G47800, AT1G76700, GLR2.2, AT5G03320, AT2G41600, AT2G05430, AT5G02460, EC1.3,
AT4G38060, AT1G11510, AT3G04590, COBL1, AT1G71370, AT1G69990, AT1G46912, NPC4, AT3G45320, AT3G50674, UPI, AT5G37140, AT1G22750, AT1G69790, AT5G22550, NTL, CAP1, AT1G12510, AT3G60110, AT1G43010, AT3G16680, AT4G39810, AT5G24040, AT1G01730, AT3G58330,
ABCA12, AT3G61750, AT1G78010, AT5G27945, AT1G64010, DCL4, CRR1, YUC7, AT2G42300, AT1G62680, AT2G24370, AT3G45330, AT3G46480, AT2G40200, MLO14, TRM30, ABO6, CP1, AT1G29570, AT1G06148, AT3G09130, AT4G21700, ENODL9, MEF18, AT5G62840,
AT5G53592, MC6, AT2G34030, AT4G17210, AT5G10620, AT1G52300, CRF3, MIR778, AT3G52350, AT4G16230, AT3G20720, CRK8, AT5G22870, TS1, AT2G37470, AT4G38790, AT2G24680, CAF2, XYLT, AT5G42203, AT3G21790, AT2G05910, AT5G55840, AT1G53820, ILR2,
CEL3, AT5G57760, AT5G44550, UBP1B, AT1G62320, VPS37-1, ACS2, RBL, AT3G19300, TPR5, AT4G12735, AT3G04140, RLP24, AT1G64625, AT1G48610, CLE43, AT3G52760, HAM3, AT1G53370, MEF22, AT3G55550, RFC1, AT5G53635, MYB64, AT1G77932,
AT1G18210, EXPA12, AT3G48450, AT5G56370, AT2G35900, EDA12, AT1G49870, AT1G18486, AT1G29200, AT1G66460, AT2G19410, AT1G66130, AT1G58120, PERK14, AT1G34520, AT3G61755, CRD1, BHLH101, AT5G46490, AT3G03270, AT1G29120, AT5G05480, AT5G03480, RPN10, ARI10,
MAKR4, AT3G03847, AT3G05741, AT1G31520, AT1G76010, ABCB12, AT2G18330, AT3G28510, AT4G16680, sks14, AT3G58400, AT2G21210, JAC1, AT3G17626, AT1G65140, AT1G09170, AT3G05160, AT2G22360, AT1G16858, AT1G17310, FRO2, TRM14, AT3G49305, BAP2, PAG1,
AT4G16444, AT2G02900, AT1G53705, PAC, MYB120, AT2G40910, AT4G38781, AT5G24070, AT1G06925, AT2G40290, AAP2, bZIP43, LAC7, CFM3A, U12, AT1G72620, ANX2, AGO6, PRMT10, CDG1, AT3G20710, HEMB1, TFIIB, AT1G70250, DEAR2,
AT1G52855, AT4G35220, TBL43, CPK2, AT5G42510, SCPL7, NET1B, AT3G17620, AT1G52450, AT4G30050, AGL97, AT1G30757, AT1G71940, CML30, PP2-B5, AT2G31862, AT3G56510, AT4G39745, PER64, NF-YB3, RHL41, AT3G19790, AT2G29780, AT4G31615, VSR5,
SRO3, CRK13, NBR1, EDA1, CEN2, FRS5, AT1G33490, TMN6, AT1G24530, AT4G10430, TPS02, AT5G25330, AT5G14602, DRT112, RSZ21, PRA1.B6, CRF7, AT1G03960, AT1G23710, AT3G43910, AT1G33420, AT3G11800, AT5G19050, PAP22, AT4G28460,
APK2A, AT2G20805, UMAMIT20, AT5G41110, AT4G14225, AT4G38405, AT3G04200, AT1G71015, AT5G39940, AT1G01390, EXPA11, AT1G71780, Hsp70-2, CPK31, IGMT1, AT4G37420, AT5G41320, AT2G14800, AT1G46840, RLP36, AT5G65240, AIP2, AT5G04160, AT1G29100, AT4G01023,
SDG14, AT5G03452, GSTU5, AT2G32130, AT2G02720, AT3G46890, SK19, AT1G80430, AT3G10460, NAC044, CYC1BAT, AT1G33820, AT4G37660, AT5G25840, AT1G20240, AT4G09775, AT2G41445, AT5G38460, SKIP3, AT4G13220, AT2G07140, AT3G10930, AT3G56230, AT3G60420, AT5G17262,
AT5G14110, AT2G31335, AT4G19250, DREB2C, AT1G47390, cPT9, AT5G44960, NIP1, AT3G16880, SRP2, ACA9, AT2G34230, AT5G07600, AT2G29250, SKIP5, AT5G36260, PMP22, AT2G27700, CIPK22, AT5G52090, AT3G50030, AT5G42410, AT3G18530, AT1G61640, BAT1,
AT2G35470, AT1G04810, AT5G47620, ACC2, MIR774a, AT4G28000, AL7, AT1G14310, RLP7, CRK12, emb1417, OFP11, AT1G08790, AT3G04270, AT5G51540, CXE18, AT2G42330, AT1G26200, CLE10, ARPC1A, AT4G30310, AT1G65000, AT2G44390, AT4G23510, AT1G67520,
CAX1, TDX, PPa5, AT4G21020, AT5G37160, AT3G56930, AT4G19045, AT5G40040, AT1G01170, ASL1, WAK3, AT2G02660, AT3G23325, TGA9, AT4G15165, RPT4A, GA2OX2, AT3G14970, AT4G23330, TSO1, SRC2, NIC3, AT5G05880, RHM3, AT5G04550,
AT1G55240, AT5G25320, chr31, AT1G64910, AT3G09330, AT1G21520, AT3G49970, AT5G65305, AT2G24250, TRM3, PPD5, AT5G25585, AT3G20160, AT3G04050, AT3G63320, FHY1, AT5G43390, AT3G45510, AT2G29870, GIP2, AT5G03580, AT1G70120, AT2G36920, AT1G36240, AT1G13750,
NAC049, ML3, AT2G27520, NAC103, AT3G18180, AT3G08740, AT3G24517, AT1G12960, GulLO7, LECRKA4.2, AT1G75600, AT5G55870, PBE1, AT2G30540, PBF1, LHCA3, AT4G09690, AT5G38210, AT5G22190, PSS1, AT5G03420, NDA1, POLGAMMA1, AT1G07450, AT3G03930,
AT5G56820, AT1G72690, AT5G11400, AT4G08670, ACHT3, EMB2107, AT4G33840, AT3G49890, AT3G27880, MTP11, AT4G34930, AT3G24250, RGF9, AT1G33470, AT5G67540, AT1G55450, MIR167c, ILL5, CSLB01, AT1G49140, AT2G23270, AT4G03630, AT1G58037, AT5G43460, AT4G13266,
AT4G12731, ABCG16, AT3G48390, CHX2, NAPRT1, AT2G42480, AT4G25070, AT1G58170, BGLU46, AT2G19090, CRK30, CIP4, AT5G03620, IDD12, AT1G13310, DBE1, AT4G25090, XTH18, NAC006, AGL105, AT1G49110, SCRL1, AT1G06330, AT5G48690, MGD1,
GSTF12, CYP707A2, AT4G13840, TRXF2, AT4G24300, ARF16, AT5G67640, AT5G37200, AT1G52220, AT1G34050, AT1G57690, AT1G31390, AT2G11620, AT3G03060, AT5G38270, AT3G21080, scpl30, AT1G80150, AT4G16095, AT3G55650, WAG1, AT5G51260, AT1G79640, AT1G50680, LCR2,
AT4G21770, AT2G44580, AT1G54680, AT1G70630, RPN12a, AT1G30660, sks10, AT1G67000, AT1G24230, emb2394, AT4G07670, AT5G65540, AT1G60070, CYCD7;1, LUL2, 5-FCL, AT3G16350, WRKY8, AT3G11510, AT4G05494, AT3G27900, MPK20, AT3G49300, maMYB, AT5G64230,
DEG11, AT5G41765, AT1G35330, AT5G06980, AT3G59260, HSFC1, NTH2, AT1G45000, AT5G22210, PRA7, AT2G34355, AT4G27400, CIPK19, GLTP1, AT1G27470, IDL1, SEF, AT5G02420, AT2G20500, AT1G26650, AT3G28610, AT1G53930, SPL5, AT3G13900, AT2G38250,
ATNTH1, AT3G24780, AT2G34890, AT1G53815, AT1G73780, AT4G19580, AT3G10440, RLP54, AT1G03740, AT5G24000, CAL, AT4G36808, AT2G19920, AT1G09410, GLP4, UGD2, SPP2, AT4G22265, AT3G11560, GSTU22, AT1G63350, ERL1, RTFL9, LCR50, AT2G46170,
AT3G45710, HEMA3, AT5G23540, AT1G53366, AT3G15290, MIR780, ABCF2, AT1G05990, AGL30, AT1G10780, AT2G15130, AT1G24350, AT5G41740, AT5G16330, CDC25, AT5G39390, AT4G00350, AT5G49320, AT4G32510, GolS1, AT5G21080, CPK22, AT3G61300, AT5G23470, AT1G50070,
AT4G34330, GAD, CHX20, AT1G79220, HVA22J, AT5G16285, AT1G57630, NYC1, TRFL4, AT2G40860, AT4G27390, AT5G65274, AT4G05265, AT4G31170, EMB2719, AT4G18920, CHX3, AT3G22030, HT1, AT2G32905, AT4G10520, AT1G78110, AT3G48980, PGK, AT2G41415,
ChiC, SNRK2-8, AT3G02650, AT4G19830, AT5G41780, EMB1270, AT1G27050, AT2G24380, AT1G50690, CPK34, AT1G69630, ABCI9, PTR5, AT5G17730, PMT1, AT3G13898, AT3G50910, PANC, AT2G24400, AT4G33490, ABCA8, AT5G05230, CYP76C4, AT2G34200, AT1G15680,
AT5G12070, PAF1, RAB1A, AT1G01150, AT4G17560, AT1G74870, sks9, AT1G72870, AT4G00893, AT1G73875, AT5G39010, RTFL11, MAP65-9, AT4G32800, WNK2, AT5G26760, SPPL5, AT1G03440, AT5G16200, AGL86, AT5G26114, AT5G13620, SEC15A, AT3G07115, AT1G20180,
ALAAT2, AT5G01120, AT3G61790, AT4G03290, AT5G25430, AT5G57000, AT1G53030, AT4G30380, AT5G59670, AT2G05360, AT5G55055, AT1G44180, AT2G44360, AT2G29790, AOC1, AT3G58930, AT5G13140, AT4G26350, ECA2, AT1G16225, AT5G59060, UXS3, OTP86, AT4G39110, AT1G19320,
AT2G24420, AT4G19460, AT1G64380, AT1G23460, AT2G39855, CYP96A5, BGLU5, YUC8, MTM1, ASN3, AT2G24410, ENA, AT5G47190, AT3G50810, AT4G17713, XIE, AT5G27010, GTG1, PIMT2, AT3G09550, AT3G10590, AT4G30872, AT1G04910, BAG2, SBP2,
AT4G11580, RBL4, AT1G77830, COBL10, AIG1, BAS, NAMT1, AT5G48740, AT2G48020, AT4G15420, AT3G46901, AT3G49190, AT3G21755, AT1G04800, RPS17, MEE47, AT4G08280, MIR822, MLH1, AT5G45020, ZAT7, AT5G06610, AT1G79190, MIR846, AT5G10580,
BGAL9, AT1G66930, AHL1, AT1G01640, AT5G23520, MIR842, AT3G27210, AT3G11770, AT4G36610, AT1G19310, AT2G07362, AT3G58360, AT4G00315, AT1G16905, AtCDC48B, AT3G01560, AT2G20970, AT5G41774, AT2G32870, PIRL3, VSR7, AT1G61150, CYP718, AT5G25930, AT5G10660,
OVA6, SAH7, AT5G04267, AT1G17960, AT3G09510, AT1G74820, AT5G56570, AT3G58420, AT4G37030, AT3G02590, AT4G16745, AT5G21222, CYP96A14P, AT1G10800, AT1G35350, GLIP1, CRF1, AT1G16950, AT3G53550, AGL78, HOG1, AT1G78190, AT1G22290, AT2G34380, AT1G03830,
AT5G16420, AT5G35950, AT4G17900, ARI12, AT4G11770, AT1G46984, AT2G27710, BLH11, AT4G27450, AT5G11830, AT3G07830, AT1G78990, NUDT6, MGP4, AT3G56350, PDLP8, AT2G25970, AT5G18850, AT5G46510, Fes1A, RPT5B, AT1G49390, AT3G02670, PUM21, AT5G51250,
AT2G28960, AT5G60570, AT3G05450, AT3G53040, AT3G43850, MAMI, AT4G04404, AT3G03852, AT2G42470, AT4G19006, GNL2, AT3G48840, AT3G04150, AT5G09850, AT3G61111, AT2G33300, AT3G21781, AT5G20000, CRF8, AT3G58020, ACR8, BLH6, AT1G12850, AT3G22970, UXS5,
SPP1, AT3G43829, AT4G33970, CBL7, ZIP4, AT3G53294, XTR6, AT3G50290, MEE57, MAP65-8, YKT61, AT3G51220, ABC4, BG3, AT2G44090, FLA11, AT5G05910, HB40, AT4G17260, ZIP7, AT2G30840, AT1G08040, ARI13, AT1G73950, AT5G07910,
INP1, AT3G56160, AT5G38440, PD1, CAM3, AT3G19055, AT5G24640, AT5G35660, AT1G13755, SVL4, OFP3, AT1G55070, AT3G12850, SAUR36, AT1G21529, SPS3F, IAA15, AT3G56360, AT1G66920, APG8A, AT2G25500, AT5G55980, CPK20, AT1G79570, PARP1,
PUB43, UNE17, AT3G30805, AT5G54130, AT1G76380, AGL83, AT2G47010, ROPGEF10, AT4G24310, AT2G32820, AT5G24190, AT3G61950, RUG3, AT5G16286, AT2G32235, AGL51, AT5G56980, AT2G23100, AT4G30650, AT3G05440, AT4G21260, ZR3, AT5G40180, SPS2F, AT4G33666,
AT1G36230, AT3G14710, AGP13, AT1G50575, AT3G14520, AGL55, CYP710A1, AT2G31460, AT5G02140, PKS1, RPN1A, AT4G22460, AT1G69572, AT1G07070, CPK17, SDP1, AT5G42850, AT2G03580, AT5G37050, ESL1, AT4G10820, AT1G53023, AT1G72350, UMAMIT43-psi, AT3G18960,
AT1G26420, AT1G77840, AT1G12460, RLP47, AT5G24316, AT5G01150, AT1G51840, SAG29, HBT, AT1G55660, AT5G64855, MYB49, AT5G24940, AT1G32780, OCT5, AT3G61389, AT1G64600, AT5G16880, IBR5, CRK26, AT2G34290, AT4G33660, AT3G59080, AT2G29452, GER1,
AT1G61480, AT4G02655, AT4G20790, FBW2, AT1G20520, AT1G31720, MRH6, AT1G65570, AT2G03130, AT3G10986, AT1G65295, CRR28, AT1G70949, AT3G07810, TIM17-1, AT5G60530, AT5G33370, AT5G23535, AT3G05746, UGT71B1, AT3G13230, AT4G38870, AT2G31710, AT2G13272, MEF14,
AT5G40140, AT4G08895, AT1G11520, AT5G38650, CAX7, AT1G52490, AT2G19320, AT3G55710, AT3G50751, AT4G17990, AT2G04050, AT4G26170, AT2G28970, AT1G64680, AT3G16930, BSK3, SAMBA, XTH17, ABCG10, AT4G12590, ROPGEF9, SESA2, CIP7, Iqd4, AGL52,
AT4G15040, AT5G24080, AT1G26400, AT3G12540, AT2G19530, AT1G69480, EMB2217, AT4G09100, AT5G11700, ISA1, AT3G59840, AT1G51970, AT1G20250, AT3G19480, AT5G11410, AT4G12600, AT1G79150, AT3G32030, CDC48, AT3G62710, AT3G28790, AT3G08636, AT3G57770, AT5G02385, AT3G48790,
AT5G61360, AT3G54290, ANAC087, TOC75-I, AT3G58820, AT3G46870, AT4G12545, AT2G20380, ABCB13, DCAF1, MAP1D, FLA21, EXPA2, AT5G56400, AT4G28300, AT1G11860, AT4G32440, AT1G02670, AT1G09110, AT3G26340, HAC2, MIR172d, GSTF7, AT4G09940, XIC,
RPT2a, FLA2, AT3G21570, AT1G66910, AT5G05900, AT3G11280, GSNAP, AT1G76460, RPL24A, AT1G28000, IGMT4, AT3G04780, RKD4, SPT, AT1G05670, AT3G45740, EXO70H6, NFS1, AT1G53800, MIR847, ATL4H, AT4G10290, SYTD, CER7, AT2G17160,
MSRA5, AT2G40240, FLK, AT1G13470, AT3G62850, AT3G12775, AT4G38410, AT4G11400, EDA24, AFH14, AT5G48800, AT5G40450, AT2G20463, AT2G23400, AT5G51360, PDF1.4, AT1G64330, MAPKKK13, AT3G13600, AT1G68526, TRM6, RSH4, ROPGEF8, iPGAM2, AT2G33855,
AT5G66052, GLR2.3, PERK11, DGK2, RPT5A, AT4G38780, WRKY31, AARE, GCD1, AT5G44390, OFP8, ARAC9, AT1G49900, AT5G09210, AT1G71280, SDH1-2, AT1G50930, AT2G44500, GAD5, AT5G37210, AT4G39670, AT3G45390, AT1G47680, PI4K GAMMA 4, AT3G48346,
KT1, GSTF14, AT2G15128, MOP10, AOX1B, AT3G44620, FIP2, ARPC3, AT5G59530, AT4G03000, CCL, AT1G21528, AT1G43810, SOS4, AT1G19390, GNL1, AT1G24068, AT3G10680, AT5G54930, TT8, DIN10, AT2G39790, AT4G16190, AT5G36190, AT2G32000,
AT5G53640, AT1G52680, AT5G03550, SIP1, AT5G45790, AT1G77940, STP6, CYP76C2, AT3G58220, AT4G16355, PARC6, IQD26, LBD38, PIP2E, PEX11D, AT1G30475, AT3G16851, AT3G44180, AT5G42460, CRF5, AT1G65170, AT5G23390, AT4G09950, AT5G27230, ARP2,
AT3G60960, SLK2, AT1G62160, AT4G19800, SP1L5, emb2742, AT3G46800, UGT75B1, ARP7, GSTU25, AT5G26100, AT3G05620, AT1G32030, AT2G31345, AT4G10530, AT5G52690, BAC2, CRK31, RRA3, AT5G04170, AT3G59240, LEA7, GEX1, AT2G24255, CYCA3;3,
AT1G20750, AT4G32080, AT5G09290, AT4G25580, AT1G64360, FTSH12, AT1G67855, ANNAT4, AT3G17530, AT5G13380, AT3G24255, AGO3, AT2G39920, AT1G13670, APX3, AT2G39320, AT4G38552, AT5G38490, AT5G39490, AT3G01250, PBG1, AT2G04795, CDC20.4, TIM50, AT5G09570,
SIS3, XBAT34, PBD2, AT5G01070, NAC011, MS2, RR17, AT1G64065, AT4G22305, AT1G26390, TH1, AT2G23830, AT5G60080, AT4G33610, AT1G60460, AT3G22800, AT1G09400, FUT10, AT3G44510, AT3G02100, EXO70H1, AT2G31410, AT5G51055, AT2G47890, AT5G35631,
AT1G77150, AT1G43665, FAB1B, GIF2, AT4G32785, AT1G33530, AT5G65030, AT5G07610, AT1G70110, AT2G35420, CYP705A25, AT3G18680, AT1G15190, CYP96A4, RID2, SAL2, LpxD1, AT2G22530, HIR1, AT5G38240, AT3G54000, AT5G54375, AT2G01870, AT5G04030, PERK5,
AT5G64190, AT3G01760, PAD1, AT1G72220, AT1G23510, BGAL8, bZIP75, AT5G45428, CYP709B2, AT3G10430, PSD1, AT1G53325, AT4G26480, AT5G24880, AT3G06240, AT3G22850, EMB3119, AT5G11490, AT5G06930, AT3G06640, MLP168, AT5G48060, AT2G17190, AT1G63100, LCR38,
AT1G42980, AT3G01240, AT5G37150, AT1G23520, DG1, AT4G37860, AT3G11310, AT1G51900, AT2G31725, EMB3006, AT2G30550, AT4G20362, VAB3, AT3G55890, UBC29, AT5G28320, EC1.2, WDL1, AT5G47030, SAUR26, AT3G30705, THO1, HDH, AT2G45720, ROP1,
AT1G74410, AIRP2, AT3G44810, AT5G43520, AT3G58880, AT3G53250, AT5G48710, ABCG18, ERO1, AT1G23830, PAB1, AT2G35430, AT1G49150, AT3G27030, PMT2, AT5G12100, CDC20.5, AT1G27290, AT4G22310, AT2G22200, AT3G28980, emb2731, AT1G17345, AT1G27700, AT1G44080,
AT2G07213, AT2G20030, AT4G01760, PKT4, AT3G11780, AT1G58090, CKS, IRX3, AT5G40981, AT5G49640, AT3G25014, AT5G58210, CHR34, LZF1, AT2G03230, AT1G19020, SFH12, AT5G44360, KEA1, AT1G68850, REM22, AT4G16710, AT5G28000, AT1G29025, AT5G43960,
AT4G01640, AT1G28650, AT4G31150, HIR2, AT3G29830, AT1G04090, AT3G30840, CIPK13, AT1G65130, PIPK11, CYP96A2, AT5G24650, AT3G51760, LIN2, AT1G31080, AT5G14990, AT1G60300, MIR156h, ECT8, AT2G15670, AT3G51325, AT5G37760, AT4G14815, AT5G67410, HSP60,
PTEN1, FKBP13, EIR1, AT1G23240, AT5G50180, AT1G72290, AT1G50870, AT2G14850, UGT72B3, AT1G02550, AT4G13505, AT1G26800, AT5G61090, AT3G09405, AT1G75180, AT1G32910, AT2G43280, AT3G03405, AT3G61290, CYP81D8, AT1G43600, AIP3, AT4G22758, AT1G51720, CRK23,
AT1G33670, CYP71B23, GSTU23, AT4G33280, AT1G71290, AT1G76780, AT4G33150, AT2G07170, AT5G22850, AT1G58602, AT1G15175, AT5G65130, AT3G44100, AT5G26300, AT3G63360, AT5G09940, DPD1, AT4G11680, ORC6, AT5G17980, AT1G19620, AT3G05950, AT4G13100, AT2G34238, AT3G60075,
AT3G09120, DLAH, GPAT2, AT4G37409, AT1G26410, AT5G47510, E13L3, AT1G61760, DAN1, WRKY45, AT1G60750, arpc2b, AT1G61097, FAD5, AT5G62865, MYB59, AT2G43880, AT2G01300, AT5G54700, IDH-IV, AT5G49350, ATS9, FACT, AT2G28430, AT5G42053,
GSTU2, AT4G28990, CAX4, PP2C52, AT3G53980, AT1G64385, RAB28, ATCHX5, AT4G04690, AT1G63535, AT4G08360, AGL80, AT2G29040, AT3G15356, AT4G05260, AT4G28480, AT3G15111, BIR6, AT4G32790, AT3G20200, AT1G34580, AT1G72130, MIR172b, AT1G60240, AT5G39230,
AT3G24860, HLECRK, AT4G28450, AT4G23580, AT4G13440, AT5G03180, AT4G00520, AT4G09130, AT2G27410, SEC1B, DSS1(V), AT5G44730, AT3G61720, AT5G10730, COBL6, LAC17, AT3G45040, AT5G53650, CASP5, AT1G21790, AT3G60560, AT1G66490, TRANS11, AT1G28020, SUC7,
AT2G42450, AT5G02170, AT1G07400, AT1G17910, PARG2, AT5G03990, AT3G60410, IRX6, AT2G38152, CAX6, CPK14, ZAT11, AT1G28260, AT5G38386, GAPC1, AT5G52270, AT4G18080, AT1G54640, CAD1, AT4G13550, AT3G29310, AT1G06135, AT1G03990, RKD5, AT3G04660,
HA4, LCR81, AT3G47910, AT1G53200, AT3G23685, AT2G16360, AT1G13920, AT4G12930, AT1G76250, smB, AT3G62010, HSP17.4, AT2G34370, BHLH100, AT1G09820
